cytotoxic T cell differentiation
Macaca mulatta, Gene Ontology annotations

The process in which a relatively unspecialized T cell acquires specialized features of a cytotoxic T cell.

Identifier: GO:0045065
Synonyms: cytotoxic T lymphocyte selection; cytotoxic T-cell selection; cytotoxic T-lymphocyte selection
Parent terms: is a T cell differentiation
Aspect: biological process
Evidence codes: IBA biological aspect of ancestor

Genes annotated directly (1):
- CD8A (CD8 subunit alpha): involved in, IBA
